# RNA 5'-gamma-phosphate methyltransferase activity

Organism: Schizosaccharomyces pombe
Source: Gene Ontology annotations
Aspect: molecular function
Evidence codes: EXP inferred from experiment

Catalysis of the transfer of a methyl group from S-adenosyl-L-methionine to the 5'-gamma-phosphate in an RNA molecule.

Genes annotated directly (1):
- bmc1 (Bin3 family regulator): enables, EXP (has input snu6; part of RNA capping) PMID:37403782

Identifier: GO:1990276
Parent terms: is a O-methyltransferase activity; is a RNA methyltransferase activity; is a S-adenosylmethionine-dependent methyltransferase activity
